GeneRIF Biological Term Annotations
Organism: Homo sapiens
Source: Harmonizome
Statements describing functions of genes distilled from biomedical publications

membranecytoskeletal: PCSK5, PLD1, PLD2, NHERF1
macrophagesepithelial: NFKB1, RELA
domainfe65: APBB1, APP
signalingregulated: FAS, MIR155HG, ROCK1
cellscancerinitiating: CD109, DNMT1, FGF4, SOX2
injuryreview: CXCL8, CXCR2, MTRNR2L1, PTN
ischemiamediated: BMX, TNFRSF1B, TXNIP
tipped: IDO1, IL1RN, IL4
ofmt: BCOR, PHF1
protein4dependent: BMP4, BMPER
tumorcancer: CDK4, VEGFA
proteinenergy: CD14, GHRL, IL6, LEP, NPPB
ratefrequency: CDKN2A, RB1
lineagecommitted: CCR5, CD34, CNTF, CXCR4
responseelement: PAX5, PML
sitetype: HRAS, TP53
processively: AICDA, DOK2, LONP2, MMP1, MYO5A
macrophagestimulating: APEH, CYLD, DAG1, MST1, MST1R, USP4
lymphomaleukemias: KRAS, NOTCH1
tumorchromophobe: AP1M2, MAL2, PROM2, PRSS8
gpr391b: GPR39, NTSR1
fingerlength: LEP, LIN28B
cancersustaining: ARMCX2, COL1A1, MDK, MEST, MLH1
cellsof: SOD1, SOD2
componenthydrophobic: HAMP, IL6, STAT3
tumorscould: TNFRSF11A, TNFRSF11B, TNFSF11
sadenosyl: AMD1, CBS, NNMT
pressurestimulated: AKT1, BCAR1, ILK, PTK2
gpr32: GPR32, HSH2D
cancera: GSTP1, MX1
